Structure: alpha'/beta' Kenyon cell
Species: Drosophila melanogaster
Database: Alliance of Genome Resources curated wild-type expression
Description: Mushroom body neuron that is born during the late-larval stage, after the gamma neurons (Lee et al., 1999). Its axon bifurcates at the anterior end of the pedunculus, projecting into the medial and vertical lobes (Lee et al., 1999). During the pupal stage, it remains largely the same and forms the alpha'/beta' lobes of the adult (Lee et al., 1999).
Identifier: FBbt:00100249
Synonyms: alpha'/beta' KC; alpha'/beta' neuron; KCa'b'; mushroom body alpha'/beta' neuron; mushroom body alpha-prime/beta-prime Kenyon cell; mushroom body alpha-prime/beta-prime neuron
Parent terms: is a Kenyon cell
Child terms with annotated genes: adult alpha'/beta' Kenyon cell (3)

Genes expressed here (9):
- 5-HT1B (5-hydroxytryptamine (serotonin) receptor 1B): (adult stage, in situ reporter) PMID:28585544
- ab (abrupt): (prepupal stage P1, immunohistochemistry) PMID:23160410
- brp (bruchpilot): (larval stage, in situ reporter) PMID:21715635; (adult stage, in situ reporter) PMID:21715635; 2 more
- ChAT (Choline acetyltransferase): (adult stage, in situ reporter) PMID:27404960
- dbr (debra): (adult stage, in situ reporter) PMID:21991383
- ey (eyeless): (adult stage, in situ reporter) PMID:21715635; (adult stage, in situ reporter); 1 more
- IP3K2 (Inositol 1,4,5-triphosphate kinase 2): (adult stage, in situ reporter) PMID:27404960
- Rgk1 (Rad, Gem/Kir family member 1): (adult stage, immunohistochemistry) PMID:28416593
- SLC22A (SLC22A family member): (adult stage, immunohistochemistry) PMID:27146270

Further genes annotated to more specific terms (1):
- dnc (dunce)
